Drugs and their targets in the Therapeutic Target Database (DSigDB)
Organism: Homo sapiens

CNF1010: inhibitor of HSP90AA1; drug s of HSP90AA1
NSC119911: inhibitor of HSPA8
NSC119913: inhibitor of HSPA8
Gentamicin C1: inhibitor of HSPA8; drug s of HSPA8
Apatorsen: drug s of HSPB1
CGS-12066B: inhibitor of HTR1A
Xaliproden: antagonist of HTR1A; drug s of HTR1A
PB-28: inhibitor of HTR1A
methyl 4-[4-[4-(1,1,3-trioxo-1,2-benzothiazol-2-yl)butyl]piperazin-1-yl]-1H-indole-2-carboxylate: antagonist of HTR1A
Piclozotan: agonist of HTR1A
UNII-ZB05V621UD: antagonist of HTR1A
Vilazodone: inhibitor of SLC6A4; drug s of SLC6A4, HTR1A; antagonist of HTR1A
TERTATOLOL: inhibitor of HTR1A
CHEMBL82541: inhibitor of HTR1A
Robalzotan: antagonist of HTR1A
NAN-190 hydrobromide: antagonist of HTR1A
Treximet: antagonist of HTR1A; drug s of HTR1A
escholtzine: inhibitor of HTR1A
AC1L2SUW: antagonist of DRD2, HTR2A; multitarget of DRD2, HTR1A, HTR2A; drug s of DRD2, HTR1A, HTR2A; agonist of HTR1A
N-Methyllaurotetanine: inhibitor of HTR1A
Gepirone: agonist of HTR1A; drug s of HTR1A
buspirone: agonist of HTR1A; drug s of HTR1A
MKC-242: agonist of HTR1A; drug s of HTR1A
CHEMBL66227: inhibitor of HTR1A
WAY-100635: antagonist of HTR1A
CHEMBL82485: inhibitor of HTR1A
p-MPPI: antagonist of HTR1A
3-(1-NAPHTHYL)PYRROLIDINE: inhibitor of HTR1A
CHEMBL278509: inhibitor of HTR1A, HTR1B, HTR1D
2-(piperazin-1-yl)phenol: inhibitor of HTR1A, HTR1D
1-(3-nitrophenyl)piperazine: inhibitor of HTR1A, HTR1D
1-(2-Fluorophenyl)piperazine: inhibitor of HTR1A, HTR1D
Piperazine, 1-(2-butoxyphenyl)-: inhibitor of HTR1A, HTR1D
1-(2-Cyanophenyl)piperazine: inhibitor of HTR1A, HTR1D
1-(2-Ethoxyphenyl)piperazine: inhibitor of HTR1A, HTR1D
Agroclavine: inhibitor of HTR1A, HTR1D
1-(3-Fluorophenyl)piperazine: inhibitor of HTR1A, HTR1D
Brolamfetamine: inhibitor of HTR1A, HTR1D, HTR2A
1-PHENYLPIPERAZINE: inhibitor of HTR1A, HTR1D, HTR2A
Etisulergine: inhibitor of HTR1A, HTR1D, HTR2A
